PMC5085738 F4
Homo sapiens, Enrichr library PFOCR Pathways 2023

Study: PMC5085738
Set type: genes read from a pathway figure of a published paper
Resource: https://pfocr.wikipathways.org/

Genes (11):
- PC (pyruvate carboxylase)
- CS (citrate synthase)
- RPE (ribulose-5-phosphate-3-epimerase)
- GAPDH (glyceraldehyde-3-phosphate dehydrogenase)
- PCX
- HPR (haptoglobin-related protein)
- TKT (transketolase)
- AMT (aminomethyltransferase)
- DLAT (dihydrolipoamide S-acetyltransferase)
- AGXT (alanine--glyoxylate aminotransferase)
- GAPDH-PS15
